Factor: PROX1 (prospero homeobox 1)
Organism: Homo sapiens
Source: ChIP-Atlas target genes
Method: ChIP-seq peaks within 1 kb of the transcription start site, averaged over public experiments; at most 1,000 genes are listed

Genes ranked by mean peak score (1000):
HIBCH, TRIB1, CCNI, RCAN1, EPRS1, MTRNR2L8, MTRNR2L2, CREB3L2, ANKS4B, PCK1, RCL1, ATF2, NRL, DCAF11, KDM3B, PUS10, PEX13, CDC14B, ACOX2, GSN, PACSIN2, LRIG2, PAFAH2, ECT2, UTP14C,
CUEDC1, HP, SOWAHC, SEPTIN10, KIFC3, TTC31, VAMP5, ESCO1, NFILZ, ZNF444, LRMDA, PTK2B, AJUBA, ITPK1, RRAS, SF3A3, DLC1, TP53RK, TBC1D23, AGT, MAPK14, SCARB1, PKP4, APOM, PDCL3,
RNF19A, ATXN2L, TGFBR2, POMP, ERCC4, EEF2K, HNRNPD, MED23, PFKM, GFI1B, SLC9B2, NOTCH2NLC, RNF216, H2BC4, H2AC6, KDM3A, AASS, HAL, ACY1, RAD50, H4C3, ACSL5, RPL27, LCAT, PPCDC,
NR0B2, IL15RA, SH2B1, TRIP4, SPPL2A, RHBDD1, H4C8, FGA, IL1RN, UGT2B10, GSTO1, ERRFI1, HPR, KDM5A, CCDC77, TANK, PAXBP1, PTPN12, SELENOP, TTI2, SERPINA1, TSC1, HPCAL1, TK1, H2BC8,
H2AC8, HADHB, HADHA, MIA2, CTNNB1, CYP8B1, PANK1, KPNA7, GFOD1, CFB, NPAS1, SORT1, FOXJ3, CRLS1, PGC, GGT1, TM4SF5, BCAR3, ABLIM1, CLDN14, PARP2, GLT8D1, TBC1D4, H2BC5, SMAD7,
PROX1, ADAP1, CUL7, MACIR, SDCBP2, SLC45A4, UGP2, SLC7A5, PLEKHG6, SCAND1, MGST2, SLC30A6, ETV4, PHACTR4, IGSF23, PCGF5, OSMR, MTF2, LCK, HSD17B11, ALDH3A2, RPS7, HECTD1, DAGLB, SOS1,
FAAP20, SPAST, SPATA2, ZSCAN9, SLC2A14, STEAP1, TRIM44, SERPINB8, INO80C, DUSP6, TTC21B, USP54, RASSF10, MBNL2, C8A, GSTA4, GET4, USPL1, HMGB1, LRP10, SHISA5, NEK2, CHMP7, TIPRL, AHSG,
ACVR1, SULT1A4, SULT1A3, PGK1, MON1A, TMBIM1, SOAT2, C11orf24, KDM1A, SGK1, VNN3P, APOBEC1, KRAS, SCLT1, C4orf33, SLCO2B1, RSF1, CCAR1, AAMDC, IRS1, ZSCAN26, DOK4, ALS2, FGD4, PTP4A1,
GTF3C3, AHCY, ZC3H12D, GABPA, ATP5PF, TEN1, SRSF7, ACOX1, NUP42, MOGAT3, H4C4, CCR6, SEC23A, CCDC174, PRKCI, LAMP1, SEC16B, SMLR1, SPAG9, ORC4, MBD5, TRIM15, CSNK1A1, ORC2, CIDEC,
HSD17B4, MRPL2, KLC4, ZC3H6, FBXO11, TCAF1, COQ8B, COMMD2, PRCP, UTP3, TAMM41, PLIN1, GPR35, GAB1, ZBTB4, POLR2A, DNAJC15, CYP4F3, IFT38, RAI14, SH3BP4, NME1-NME2, NME1, DYNLT4, BTBD19,
ZBTB38, LONP2, ABCC11, RFFL, CLUH, NEU4, C2, VTN, SARM1, PCYT1A, STAT2, LGR5, MT2A, C3, PSMD3, CDIPT, RBM45, DPP8, IVNS1ABP, CCDC144A, RBIS, EEF1B2, SCAI, MVP, GBA1,
CALD1, TMT1B, UPP1, COX16, F2, NRSN2, ASCC2, NEDD9, IST1, HOXA3, FLVCR2, F12, POFUT3, AP4S1, CCDC7, BHLHE40, AP1AR, HIBADH, SEPTIN9, LPCAT4, CAPG, AKAP1, TRIM14, HNF1A, CSTF1,
AURKA, RAB17, FDXACB1, CFAP68, NDUFS1, AP3S2, SNRPD1, SESN1, ANKRD1, POLDIP3, IL32, HNRNPF, CYB5B, IL13RA1, PPP1R3D, FAM217B, AFTPH, SAXO2, EFL1, SLC25A45, PGAP3, ERBB2, TRIM35, PALM2AKAP2, BRD2,
RBM27, NOTCH2NLA, LBX2, CCNC, ARHGAP45, TMEM242, KRTAP2-3, VILL, CST5, SSBP1, HNMT, ZNF799, UBAP2, GLTPD2, TM4SF1, NFKBIA, H4C12, BMP4, IQGAP2, LLPH, GREB1, SERPINF1, WDR74, USP15, SH3D19,
NDE1, KRT8, COPS7A, NR1D1, ZNF165, TMCO6, APOB, YAP1, GOLGA6L2, TSKU, STEAP2, SLC44A1, SLC25A23, PLSCR1, CPOX, SREBF2, ARHGEF12, MMP15, DEDD, ABT1, RAPGEF6, DRC8, SLC19A2, SERPINB1, PDE4D,
FAM13A, IFNGR1, SEC22B, ARL4A, STAT3, NDUFS7, MOB4, H6PD, S100A16, PPP4R3A, FZD1, SHH, S100A2, TIMM13, CCDC88A, TF, SMG5, OGT, EHBP1, HNRNPLL, GPBP1, DENND2B, CSRP1, BAZ2B, MMADHC,
STK40, DHRS11, GXYLT1, SZRD1, APOL1, MRPL44, MYADM, NIBAN2, SLFN12, PRKAG1, MFN2, ZNF221, PRKCSH, PPFIBP2, METAP1, ODAD3, SSBP2, NODAL, HOMEZ, ITGAV, TMEM256, SIRT4, SDHAF3, GNG4, SLC7A6,
PCK2, GCKR, CCL15, C2CD5, AMACR, SPRYD7, ZNRF1, KANSL3, PDE11A, TIGD2, OTULIN, STN1, CHN2, APOC3, LRRC37A3, BCL6, YWHAB, IRF9, SHANK2, PIWIL2, DENR, NOTCH2, C4BPB, HYAL2, EPS15,
SERPINE1, DCDC1, ARPP19, MIS18BP1, LRP1, SLC25A40, PTGR2, F7, DBF4, ZNF286A, IQCN, ANKRD50, ZNF397, HPX, INTS12, GSTCD, GMDS, NEURL2, FYB2, CTSA, LARP1, NUDT3, NCEH1, ATP7B, ANXA9,
ALG11, TMEM9, RRP15, NUP155, ZNF148, YAE1, TRIM13, TBC1D22A, PRCC, NOTCH2NLB, NFKBIL1, CCDC14, ATP6V1G2, SAA4, SH3TC2, SH3PXD2A, SMG1, PTPN4, ZNF41, TOP3A, SMCR8, SF3B6, PRXL2A, JAML, FAM228B,
CPVL, AXL, TPK1, SECISBP2L, CYTH1, SMYD5, CASP8, RNF43, AP1B1, NFIB, CPHXL, CAAP1, ZFYVE1, SMIM10L1, PRH1-TAS2R14, METTL9, ARHGEF3, WDR41, GNAT2, DNAJC19, CNKSR3, ATXN7L1, AMPD2, ABCF2, DIAPH1,
TRUB1, PERP, NDUFAF6, MARCHF5, CPEB3, HINT3, GGCX, KIAA1217, HMGN4, H4C11, GBE1, CATSPERG, SEC14L4, PLEKHA3, REPS1, LYRM1, DCUN1D3, NECAP2, METTL23, JMJD6, IFT46, G6PC1, SOWAHD, NREP, C2orf69,
ACTL6A, ZNF341, TTC23L, TMEM184A, GRB7, ZFAND6, SIKE1, LDLRAD4, GP2, TSPAN4, TMEM51, CTH, TMEM167B, NFE2, GORASP2, ANKRD46, TWF2, PPIP5K2, OR9Q1, LMO7, GIN1, UNC93A, MTMR4, DNAJB4, PRKCZ,
ACTR3, YPEL5, TJP1, DHRS3, PEX11G, ERCC5, DAAM1, RNF31, PSME2, NFE2L2, CITED2, ZNG1E, AHCYL1, RPL37, SLC61A1, TATDN2, SCAMP1, PIKFYVE, POLD4, GABPB2, METTL8, DCAF17, VIRMA, GALK1, PPARGC1A,
LDLR, IL1RAP, CBS, IDH1, SCAF11, RNF149, DDX5, CD99, ACSS1, BLCAP, UGGT1, TFR2, MRGPRX3, CES1, TDP2, NUF2, BFSP1, ASXL2, ACOT13, NAT8, LIN54, EGLN1, RAB10, DHRS2, STRN3,
SOD2, SORBS2, RNF183, CDC73, CEP120, SNRPE, H2AC21, ATR, IFRD1, H4C15, H4C14, TMBIM4, RAB11FIP3, FUT5, ZCCHC10, EXOSC8, RFK, NCOR1, HNRNPH1, BORCS5, VIL1, UNC13D, BMS1, FANCF, CAPS2,
TMEM181, ARSB, SLTM, FCHO2, USP3, TP53I3, SPRED2, PHF8, EPO, APOL2, ABRAXAS2, EMC4, HBP1, TCHP, N4BP2, ZC3HC1, TUBA1C, TARS1, HEXB, GABARAPL1, DHRS7B, ANP32E, SMARCD2, MLF2, GLRX,
SPATS2L, RASSF5, INAVA, HPD, RPS19, RAPGEF2, PJA2, MICOS13, HSD11B1L, UBE3A, CHMP4A, C6orf89, ZNF235, XRN2, MARCHF7, ZNF827, CCL20, TPRKB, TJAP1, CCDC107, WASHC2A, SRC, LPAR6, FRG1, BNIP2,
TATDN3, SVIL, PRDX3, NSL1, HIGD1A, AHCYL2, TMEM123, SLC5A11, LYZ, PSMA1, PIGBOS1, PIGB, DR1, ATF1, AQP11, FOXN2, BMF, SPATC1L, SLC41A3, HIF1A, TPT1, HROB, AMBRA1, TCAIM, TMX3,
CCDC59, CCDC102B, POLI, ACSM2B, PIK3CA, MRPS33, AGFG1, SEMA3B, WDR11, IFNAR1, DEPP1, SLCO4C1, SLC51B, POLR3E, AMBP, TXNL4B, PPME1, DHX38, CLIC4, C2CD3, TOMM20, RBM25, MNAT1, MIDEAS, GAR1,
FEM1B, CARD8, RPS26, PSRC1, FGG, ATF7-NPFF, ATF7, ZNF761, ROCK2, RGPD8, RGPD6, RGPD5, ITPR2, TINAGL1, TCF12, RWDD3, RTN4, RRN3, EPS8, ECHDC2, DCT, BPIFB2, MAOB, GNAL, FUT6,
CD2BP2, ARHGAP27, SLC35D1, SF3B1, OSBPL6, NAA35, EXOC6, ADK, ANKAR, TUT1, TOR4A, LAPTM4A, H2BC10, EXD1, DDX18, CHP1, ACSM2A, ZBTB11, POLR1H, GPR39, C3orf86P, AFG3L2, NIPAL2, BSG, HGD,
BDH1, RAD52, PRKAR1A, DIXDC1, ZCWPW2, CRB1, CCN2, AZI2, UAP1, STK4, PIGC, FLOT1, TYMSOS, TTC3, TOP1MT, SLC19A3, RIOK3, HAVCR1, DSTN, XRCC5, PLTP, PCF11, KAT6A, CDKN2AIP, YME1L1,
ISY1-RAB43, ISY1, FOXA2, FAM227B, DTWD1, ASAH1, WNK4, UGDH, MTHFD2L, MFF, FLRT3, CUTA, CEP78, RMND1, POLG, LSM14A, IMP4, VMA22, DCPH1, UGT2A3, TMTC3, MEIS1, ERCC6L2, CXXC1, CEP290,
CAPRIN2, SDCBP, C14orf119, APOA1, ACIN1, MFSD8, HUS1, ELK4, ABHD18, WDR55, SVIP, STAT5B, MRPS31, ZBTB37, ROBO4, C1RL, ZNF775, UBE4B, SASS6, CRKL, ZNF337, OSBPL8, EIF2AK3, ATP23, AGGF1,
SLC30A1, RALGAPB, WDR70, SLC23A1, SARDH, RRP9, RBBP5, PARP3, C19orf33, INPP1, DDC, COPS4, ATP6V0D1, SFT2D3, RRP7A, PDXP, EMP1, STX18, RGPD2, RGPD1, PSMA5, DDIAS, ZCCHC4, PROS1, GPD1,
C4B_2, C4B, UCHL5, RO60, ATG5, KCTD9, CDCA2, SAV1, MED4, CCAR2, SLC3A2, OMA1, ISG20, DAB1, TEFM, SOX5, IMMT, EIF4H, ZNF292, PMPCB, HIGD2B, BBS4, WDR35, SPHK1, SEC22C,
NKTR, NCOA7, EXOC3L4, DRG2, STRADA, PSEN1, NR1H3, INTS4, HPN, FGL1, SPRED1, RNASET2, PUM2, HIKESHI, FAM177A1, CEP350, AIF1, SULT2A1, RNF125, NFYC, UBA5, PSMD6, PSMA3, FLI1, ELMOD2,
DMAC1, ZSCAN25, WDR7, RPL21, RAB5B, KDSR, CRLF3, CHI3L2, AAR2, METTL17, LPGAT1, LAMTOR5, ARHGAP26, SYN3, BRD3OS, STAT6, PPP1R11, NLRC4, DIPK2A, RAB37, GHRL, ENKUR, EDN1, CYP3A5, ACTR10,
RPS20, OBI1, NCAM2, EPC1, DISC1, CASP9, ASGR2, TLDC2, FZD5, CCDC83, ATXN2, ZBTB20, TUFT1, SLC28A1, CREBL2, BNIP1, U2SURP, RMDN1, PRR14, PPP6R1, MAP3K8, CPNE8, ZNF608, PALM3, KRTAP5-7
